# hsa-miR-922

Organism: Homo sapiens
Source: Harmonizome dataset TargetScan Predicted Conserved microRNA Targets
Set type: microRNA
Association: target gene-microRNA associations predicted using conserved miRNA seed sequences
Measurement: association by computational motif search

microRNA 922. microRNAs (miRNAs) are short (20-24 nt) non-coding RNAs that are involved in post-transcriptional regulation of gene expression in multicellular organisms by affecting both the stability and translation of mRNAs. miRNAs are transcribed by RNA polymerase II as part of capped and polyadenylated primary transcripts (pri-miRNAs) that can be either protein-coding or non-coding. The primary transcript is cleaved by the Drosha ribonuclease III enzyme to produce an approximately 70-nt stem-loop precursor miRNA (pre-miRNA), which is further cleaved by the cytoplasmic Dicer ribonuclease to generate the mature miRNA and antisense miRNA star (miRNA*) products. The mature miRNA is incorporated into a RNA-induced silencing complex (RISC), which recognizes target mRNAs through imperfect base pairing with the miRNA and most commonly results in translational inhibition or destabilization of the target mRNA. The RefSeq represents the predicted microRNA stem-loop. [provided by RefSeq, Sep 2009] (NCBI Entrez Gene Database, 100126321)

Genes (622):
FCMR, LINC01600, FRAT2, TLCD4, RBM25, SLC12A9, SORL1, MAP4, AGMAT, CDK13, AICDA, ARL8A, STRN, TAB2, SPCS2, KRTAP24-1, UCHL1, ATP2A2, BTAF1, MAP7D3, CDKN1C, VCPIP1, TMPO, APH1A, KCNIP1,
HLA-DOA, NOMO1, JPH1, NOMO2, PSENEN, NOMO3, GLS, JAGN1, KICS2, SNCA, THY1, MBNL1, RANBP9, NDRG3, TLE4, C1QA, HSPA12A, WNT7A, YWHAB, ZBTB39, SACS, GPR156, ST8SIA1, ACVR1B, CAMTA1,
BSDC1, TNPO1, GSDMA, USP48, DCAF16, GALNT1, POU4F1, KHDC4, DUSP7, DCAF5, VSTM4, SPTY2D1, CCDC167, TCL1B, KRT74, C1orf115, CCDC184, JADE2, SLITRK1, CLN5, TIMP2, SIMC1, CAPN11, KCNC4, IHH,
FAM120A, UGDH, PRCD, MAP1B, TLK1, TRAPPC14, HEPHL1, PURB, SPATS2L, MBTPS2, PIM1, USP30, SSR1, SIRT3, ASRGL1, CAB39, ANHX, PSD, DENND2B, DCUN1D5, TAX1BP3, SAFB, VANGL2, GRIA2, RNF168,
POU2F1, BAG5, CACNA1B, ZKSCAN5, BMP2, NRAS, REEP1, TIGD6, SPEN, XPC, CTNNBIP1, CUL2, ZFHX3, SOCS1, MOSMO, ZNF580, PLPPR5, NELFCD, GRIA3, NECTIN4, ATP2B1, SRRM1, CCDC116, HOXB13, PCBP2,
JUNB, HIPK3, RASA1, GLG1, RBM23, PCBP1, NR4A2, IRAK2, SULF1, TGIF2, BPIFA1, GAGE1, RAPH1, ALOX12, RYBP, SLC38A3, SVEP1, DCUN1D1, FIBCD1, SNX14, LRRFIP2, BACE1, MEIS2, TRAPPC8, UQCR10,
FOXF1, MNT, CCSER1, YTHDF3, SRSF6, EMILIN3, KDM7A, PHC3, NPY2R, ANK3, STARD7, GSK3B, XPO4, ADGRL2, HARS2, ZC3H6, TBL1XR1, TOX4, KCTD1, SAMD4B, TAF8, GPD1L, ING3, ITM2C, SELENOI,
EN2, TCF3, RNF141, LINC01565, TAOK3, BAMBI, AP2A1, FIGN, ZFAND3, STRN3, TMEM74B, C11orf58, G3BP2, MN1, SF1, RFFL, LRP2, THBS2, IFRD1, RAP2B, NAA15, RAVER2, TM9SF3, COPZ1, PRRX1,
PATL1, GOLPH3, GPR15LG, SLC44A5, LHFPL4, MRPS12, TPPP, PXYLP1, SORT1, PLCG1, TFAP2D, NT5C2, SLFN5, C5orf24, TOMM22, LPGAT1, CD163, UBXN1, ADGRB3, COG5, ERRFI1, GPD1, ARAF, PTBP2, PSIP1,
FHL5, SLC25A43, FRZB, GPT2, GIGYF2, DPF1, IRS1, PCDH19, ZRANB2, MARK2, SLC17A8, ZNF518B, UBE2L3, NDC1, FBXW7, SRD5A2, BRINP1, LRRC59, TGOLN2, KPNA4, KCNJ13, ITGA10, IL17RD, CDV3, ANKRD34A,
UBR2, RBM15B, FAT4, ARK2N, PPP6C, GPR6, RFX7, ACTR2, SMAD3, MIPOL1, GABPA, NOTCH2, DEK, KCNH3, LRP1B, ITGB8, MYO1C, SLC8A1, CDH11, FGD6, ITPR2, GCC2, TNFAIP8, MED1, UGGT1,
ARHGAP26, TBC1D2B, LYPD3, ACOX1, TRA2B, SNTB2, LELP1, PRR14L, ATP9A, CAMK2G, FAM110D, KCNC2, SYT6, LINC03040, RAB5B, STX5, ATP8A1, OSBPL3, RBMS1, CTDSP1, PPP1R12A, STK16, DOLPP1, CRTC3, DIP2A,
BIVM, FAM171B, BRAP, TMEM200B, TNR, GATAD2B, TNPO2, FBLN5, HERC3, NYNRIN, CNNM2, PROSER1, RIMKLA, AKAP12, PLPP3, ANKRD52, AHCYL1, RSBN1, CTNND1, BAZ2A, ROR2, TRAF4, GPN1, TMEM248, EXOC3L2,
ESRRG, GPR85, CCDC6, KCNQ3, NMT1, QKI, STAG2, PPARGC1A, SMPD3, PAFAH1B2, GDNF, HMGB3, AAK1, CPEB2, KDM2A, PGF, SRRM4, SRGAP3, KHNYN, ARHGAP32, RABGEF1, BCL2L1, NEO1, RTKN, HDAC9,
CREBZF, SORCS1, MOBP, ZDHHC3, CLDN2, GRK3, CABLES2, USP24, PLEKHG3, SCN1A, MAST4, KCNAB1, CDK6, ZNF217, TIMP3, TMPRSS13, CELF1, ERG28, UBE2K, LIPG, TMEM41A, SFXN5, NRP2, MECOM, AHCY,
RAP1GAP, ALDH1L2, MYO10, HDLBP, SOX8, SLC7A1, LHX6, MTMR3, ZNF592, ATXN7L3, BRPF3, SHISA4, KCNH8, DLL1, SPRY3, ELAPOR2, TCTA, ATG14, FZD4, AK2, ENY2, ACSL1, LGI3, LRP8, NHSL3,
SCN1B, FGF14, FKBP10, SCARB1, KRTAP4-4, NOS1, M6PR, TMEM53, MAML1, MTPN, SCN2A, UBE2R2, UBE4A, PSKH1, USF3, CYBRD1, PTPRD, CELSR2, WDR82, SMYD5, CLASP1, CARHSP1, SCN3A, CHPF, AIFM3,
MTMR12, KRTAP2-1, GIPC1, CDC42EP4, SCAMP3, SLC7A14, WDTC1, KRTAP2-2, SHOC2, RTL10, RASSF5, PHLPP2, NLGN1, ZHX3, SMAD4, IPO9, MTFR1, TMEM33, GABRE, ETV1, SFTPB, PPP1R1A, EBF3, TUFT1, ERCC6L2,
KLF12, PIK3CG, TFDP2, FOXP2, SHB, ZNF740, KSR1, SLC4A4, RUBCN, VPS41, UBR7, SLC45A3, PPIP5K1, CACNB2, BCL2L11, BCL2L2, UBAP2L, CX3CL1, KCMF1, TMEM132E, BMPR1A, CPSF4, YWHAH-AS1, SEMA5B, TNFAIP8L2-SCNM1,
NRARP, GATA4, SCNM1, ZNF710, IRS2, TMEM97, MAPK4, LGI4, CHURC1, HNRNPU, SLC25A25, DHDDS, DAGLA, DUSP8, CHD2, PRRC2C, CREBL2, CELF3, KPNA6, CCNT2, MKLN1, CAMK2D, PCARE, SBNO1, SYNPO2,
MINK1, TMED10, NAGPA, SCN5A, SLC23A2, BCL6B, ENPP1, RIN2, MYOCD, TNFAIP3, DIO3, SH3PXD2A, PRR29, SAMD4A, NSD1, AP1S3, MTF1, WNK3, TMEM120B, SPRY4, VTA1, ZNF609, CDS2, STX3, TMEM135,
PLEKHM1, CIPC, C11orf87, OSBPL7, TIE1, SSH1, ATRX, SYNPO, REEP2, USP12, ARHGEF12, AMMECR1, FAM53C, TUB, ZNF608, STN1, EXOC5, VAPB, PLXNA4, TXLNA, CHAC1, ARID2, TANC2, ADRA2B, CALU,
UQCC1, DUSP16, ELAVL3, RUNX1, PAN3, UBN2, RAB14, WASL, STX6, CPD, UBOX5, FAM120C, DICER1, NUFIP2, BCL9L, TNRC6B, PTGR3, PTPRT, RIMS4, AGO1, MEF2D, KPNA1, RAB26, RIMBP2, PRRT2,
TAOK1, BCL11B, PTAR1, SEPSECS, CPEB4, SLC30A8, BAHD1, CBX5, VPS53, ARMH3, GNAI2, RC3H1, PCGF3, LRRC8C, TET3, USP22, AK3, PKIA, UBE2H, RUNX1T1, XRRA1, DCLK1, SUN2, RAPGEF1, MAFG,
CHIC1, PHF21A, RND2, FBXW2, BNC2, SLC25A36, SAMD12, OTUB2, UBFD1, TMEM213, SEPTIN3, XYLT1, LUZP1, GNS, PIP4K2B, CHST3, CCDC9B, UTP25, NAV1, FMNL3, RAB3B, VSIR

Link: http://www.targetscan.org/cgi-bin/targetscan/vert_70/targetscan.cgi?mirg=hsa-miR-922
